500 genes up-regulated by SARS-CoV-2 in human Calu3 cells at 4h from GSE148729 mock s2 polyA
Homo sapiens, Enrichr library COVID-19 Related Gene Sets 2021

Study: GSE148729
Set type: gene sets from coronavirus studies: infection signatures, host interactors and screen hits
Resource: https://maayanlab.cloud/covid19/

Genes (486):
ABLIM1, ACVR1, ADNP, AFF1, AFF4, AFTPH, AGAP4, AGAP6, AHR, AKAP13, AKAP9, AMH, AMMECR1L, AMOT, ANKRD17, ANKRD20A1, ANKRD28, ANKRD50, ANO6, APAF1, APC, ARFGEF1, ARFGEF2, ARHGAP21, ARHGAP32,
ARHGAP5, ARHGEF28, ARHGEF38, ARRDC4, ASH1L, ASPM, ASXL2, ATAT1, ATF7IP, ATG13, ATL2, ATP11A, ATP13A4, ATP9A, ATR, ATXN7, BAZ2A, BCL2L11, BCL6, BDP1, BHLHE40, BICD1, BIRC6, BLTP1, BLTP3A,
BMF, BMP2K, BMPR2, BOD1L1, BRAF, BRD8, BRD9, BRPF3, BRWD3, BTAF1, BTBD3, BTBD8, BUB1B, C2CD5, CAMSAP2, CAMSAP3, CAPRIN2, CASZ1, CBL, CBLB, CBLN3, CBX5, CCDC14, CCDC15, CCDC18,
CCDC6, CCDC68, CCDC88A, CCNL1, CCNT1, CCNT2, CDK6, CDKN2B, CENPF, CEP120, CEP350, CEP95, CFAP44, CGGBP1, CHD1, CHD2, CHD6, CHD7, CHD9, CMTR2, CNOT4, CNOT6, CNTRL, COBLL1, COL12A1,
COL4A2, CREBBP, CRKL, CSNK1G1, CSNK2A2, CTAGE9, CTCF, CYP1B1, DAPK1, DDI2, DDX5, DENND1B, DICER1, DIP2B, DLC1, DNAJC13, DNMBP, DPP8, DSC2, DSP, DST, DUSP16, DYNC2H1, DYRK1A, E2F3,
EGR1, EGR2, EHD3, EIF2AK4, ELF1, EML5, EMSY, ENG, EP400, EPAS1, ERBIN, ERRFI1, ETS2, ETV3, ETV6, FAM135A, FAM168A, FAM53C, FAM86B2, FAT1, FBXO11, FBXO38, FBXW11, FEM1B, FEM1C,
FGD4, FGD6, FN1, FNIP2, FOSB, FOXA1, FOXO3, FRAS1, FREM2, FRMD4B, FRS2, FRYL, GATAD2B, GCC1, GCC2, GDF9, GGNBP2, GIGYF1, GLIS3, GOLGA8A, GOLGA8B, GOPC, GPATCH1, GPRIN3, GRIP1,
HAVCR1, HBP1, HDX, HEATR6, HERC1, HIPK3, HIVEP1, HNF1B, ICE1, IFT70A, IFT70B, ING3, INO80, INTS6L, IQSEC1, IRS1, ITPRIPL2, ITSN2, JMJD1C, JMY, KAT6A, KBTBD8, KDM2A, KDM5A, KIAA0232,
KIAA0319, KIF13B, KIF18B, KIF20B, KLF10, KLF3, KLF6, KLF7, KLHL9, KLKB1, KMT2A, KMT2C, KRAS, LATS1, LCOR, LIFR, LMO7, LMTK2, LRIG3, LRRC37A3, LUC7L2, LURAP1L, MAB21L3, MACF1, MAGED4B,
MAGI1, MAML1, MAP2, MAP3K1, MAP3K4, MAPK8, MCM3AP, MECOM, MED13, MED13L, MICAL3, MID1, MIDN, MOSPD2, MST1, MUC3A, MUC6, MXD1, MYLIP, MYO6, NAA15, NAV2, NBPF11, NBPF12, NBPF20,
NBPF9, NCOA2, NCOA3, NF1, NFAT5, NHS, NIPBL, NISCH, NKTR, NPC1, NPEPPS, NPHP4, NPIPB4, NR1D1, NR2C2, NR3C1, NUFIP2, NUP153, NUTM2B, OFD1, OGT, ONECUT2, OSBPL3, OSBPL8, OTX1,
OXR1, PABPC1L, PAK2, PALLD, PALM3, PARP6, PATJ, PBRM1, PCDHB3, PCF11, PCNX1, PDP1, PDZD8, PEAK1, PEAR1, PHF12, PHF21A, PHLPP1, PIAS1, PIK3C2A, PIK3CA, PIKFYVE, PKHD1, PKN2, PKP1,
PLB1, PLD1, PLEKHA7, PLEKHG5, PLEKHO2, PLK4, PLSCR4, PNPLA7, POGZ, PPM1L, PPP1R10, PPP1R12A, PPP1R15B, PPP1R3B, PPP1R9A, PRDM4, PRICKLE4, PRKCQ, PRP4K, PRR14L, PSD3, PTAR1, PTPRB, PTPRK, PURB,
QKI, QSER1, RAB11FIP2, RAB27B, RALGAPA1, RALGAPB, RALGPS2, RANBP17, RANBP2, RAPGEF2, RARB, RASA2, RASAL2, RASEF, RB1, RERE, REST, REV3L, RFX2, RFX7, RHOBTB1, RIBC2, RICTOR, RIF1, RLF,
RMP64, RNF146, RNF213, RPRD2, RSF1, RTN4RL2, RUNX1, SACS, SARM1, SCAF8, SECISBP2L, SEMA6A, SENP7, SERTAD2, SESN3, SESTD1, SETD2, SETD5, SETX, SHPRH, SLC25A36, SLC28A3, SLC38A2, SMAD3, SMC2,
SMC4, SMCR8, SMG1, SNX19, SON, SOS1, SOX9, SPEN, SPRY2, SRCIN1, SREK1, SRRM2, ST6GAL1, STARD13, STIL, SUSD6, SYDE2, SYNE2, SYT16, SYTL2, TAB3, TACC1, TAF1, TANC1, TAOK1,
TBC1D8, TBPL2, TCERG1, TEAD1, TET3, THBS1, THOC2, TJP1, TMC8, TMEM131, TMEM81, TNKS2, TNRC6A, TNS3, TOPORS, TP53BP2, TP53INP1, TPR, TRAF6, TRAK1, TRIM2, TRIM31, TRIM33, TRIO, TRPS1,
TTC3, TXLNG, TXNIP, UACA, UBR2, UBR5, ULK1, UNC13B, USP34, USP47, USP9X, VANGL1, VAV3, VCAN, VPS13A, VPS13D, WAPL, WDFY3, WDR26, WDR37, WNK1, WNT9A, XRN1, YAP1, YOD1,
ZBED4, ZBTB38, ZBTB41, ZBTB49, ZBTB6, ZC3H11A, ZC3H4, ZCCHC2, ZFC3H1, ZFHX2, ZFP36, ZFP36L1, ZFP36L2, ZFP62, ZKSCAN2, ZMYM2, ZMYM4, ZNF106, ZNF217, ZNF24, ZNF248, ZNF251, ZNF260, ZNF318, ZNF322,
ZNF324, ZNF33A, ZNF420, ZNF518A, ZNF532, ZNF559-ZNF177, ZNF608, ZNF615, ZNF638, ZNF700, ZNF841
